Organism: Xenopus laevis
Source: Gene Ontology annotations
Aspect: molecular function
Evidence codes: IEA electronic annotation; ISS sequence or structural similarity

Genes annotated directly (2):
- alkbh5.L (alkB homolog 5, RNA demethylase L homeolog): enables, IEA; ISS
- fto.L (FTO alpha-ketoglutarate dependent dioxygenase L homeolog): enables, IEA; ISS

GO term: mRNA N6-methyladenosine dioxygenase activity
Catalysis of the oxidative demethylation of N6-methyladenosine RNA, with concomitant decarboxylation of 2-oxoglutarate and releases oxidized methyl group on N6-methyladenosine as formaldehyde.
Identifier: GO:1990931
Synonyms: mRNA N(6)-methyladenine demethylase; mRNA N(6)-methyladenosine dioxygenase activity
Parent terms: is a oxidative RNA demethylase activity
